Organism: Drosophila melanogaster
Source: Alliance of Genome Resources curated wild-type expression

Genes expressed here (21):
- abd-A (abdominal A): (embryonic stage 16, immunohistochemistry) PMID:12435360
- apt (apontic): (embryonic stage 14, RNA in situ) PMID:10072779; (embryonic stage 13, RNA in situ) PMID:10072779; 4 more
- ara (araucan): (embryonic stage 15, immunohistochemistry) PMID:24086746; (embryonic stage 13, immunohistochemistry) PMID:24086746; 1 more
- caup (caupolican): (embryonic stage 13, immunohistochemistry) PMID:24086746; (embryonic stage 14, immunohistochemistry) PMID:24086746; 1 more
- Dg (Dystroglycan): (embryonic stage 12, immunohistochemistry) PMID:17215867; (embryonic stage 15, immunohistochemistry) PMID:17215867; 2 more
- Dr (Drop): (embryonic stage 16, in situ reporter) PMID:11701128
- Dys (Dystrophin): (embryonic stage 12, immunohistochemistry) PMID:17215867; (embryonic stage 13, immunohistochemistry) PMID:17215867; 2 more
- gcm (glial cells missing): (embryonic stage 11, RNA in situ) PMID:17091489
- Hand (hand): (embryonic stage 12, in situ reporter) PMID:16455308; (embryonic stage 13, in situ reporter) PMID:16455308; 4 more
- Him (Holes in muscle): (embryonic stage 13, RNA in situ) PMID:17702578; (embryonic stage 12, RNA in situ) PMID:17702578; 3 more
- jumu (jumeau): (embryonic stage 13, RNA in situ) PMID:22814603
- mid (midline): (embryonic stage 15, RNA in situ) PMID:14623236; (embryonic stage 14, RNA in situ) PMID:14623236
- mir-1 (mir-1 stem loop): (embryonic stage 15, RNA in situ) PMID:16166373
- mirr (mirror): (embryonic stage 10, immunohistochemistry) PMID:24086746; (embryonic stage 11, immunohistochemistry) PMID:24086746
- myo (myoglianin): (embryonic stage 17, RNA in situ) PMID:10446278; (embryonic stage 15, RNA in situ) PMID:10446278; 1 more
- pain (painless): (embryonic stage, RNA in situ) PMID:12705873
- prc (pericardin): (embryonic stage 16, immunohistochemistry) PMID:15282158
- slp1 (sloppy paired 1): (embryonic stage 11, RNA in situ) PMID:17091489
- svp (seven up): (embryonic stage, immunohistochemistry) PMID:15282158
- Tl (Toll): (embryonic stage 16, RNA in situ) PMID:15870289; (embryonic stage 16, immunohistochemistry) PMID:15870289
- zip (zipper): (embryonic stage 13, immunohistochemistry) PMID:25267295; (embryonic stage 15, immunohistochemistry) PMID:25267295; 4 more

Structure: heart primordium
The region of the dorsal vessel primordium that gives rise to the embryonic/larval heart.
Identifier: FBbt:00005684
Parent terms: is a developing embryonic structure; is a circulatory system primordium; part of dorsal vessel primordium
